# second spliceosomal transesterification activity

Organism: Mus musculus
Source: Gene Ontology annotations
Aspect: molecular function
Evidence codes: IEA electronic annotation; ISO sequence orthology; ISS sequence or structural similarity

Catalysis of the second transesterification reaction of spliceosomal mRNA splicing. Ligation of the two exons occurs via a transesterification reaction where the free 3'-hydroxyl group of the 5' exon is the nucleophile attacking the 3' splice site. Non-expressed sequences are now detached from the exons. In cis splicing, the intron is in a lariat structure.

Genes annotated directly (1):
- Slu7 (SLU7 splicing factor homolog (S. cerevisiae)): enables, ISS; IEA; ISO

Identifier: GO:0000386
Parent terms: is a catalytic activity, acting on RNA
